germ-line stem cell division
Homo sapiens, Gene Ontology annotations

The self-renewing division of a germline stem cell to produce a daughter stem cell and a daughter germ cell, which will divide to form the gametes.

Identifier: GO:0042078
Synonyms: germ-line stem cell renewal
Parent terms: is a stem cell division; part of germ cell development
Child terms with annotated genes: germline stem cell asymmetric division (1)
Aspect: biological process
Evidence codes: IBA biological aspect of ancestor

Genes annotated directly (1):
- TDRD12 (tudor domain containing 12): involved in, IBA

Further genes annotated to more specific terms (1):
ING2
